Organism: Homo sapiens
Source: Gene Ontology annotations
Aspect: biological process
Evidence codes: IBA biological aspect of ancestor; IDA direct assay; IEA electronic annotation; IGI genetic interaction; IMP mutant phenotype; ISS sequence or structural similarity; TAS traceable author statement

Genes annotated directly (25):
- ASAH2 (N-acylsphingosine amidohydrolase 2): involved in, IMP PMID:15946935
- BCL2 (BCL2 apoptosis regulator): involved in, IMP PMID:20097879
- BDNF (brain derived neurotrophic factor): involved in, ISS (occurs in sensory neuron of dorsal root ganglion); IEA
- CSNK2A1 (casein kinase 2 alpha 1): involved in, IMP PMID:16193064; TAS PMID:28031292
- CSNK2A2 (casein kinase 2 alpha 2): involved in, TAS PMID:28031292
- CX3CL1 (C-X3-C motif chemokine ligand 1): involved in, IGI with UniProtKB:P35411 (occurs in hippocampal neuron) PMID:10869418
- CX3CR1 (C-X3-C motif chemokine receptor 1): involved in, ISS (occurs in hippocampal neuron)
- GATA4 (GATA binding protein 4): involved in, ISS (occurs in cardiac muscle cell); IEA
- GNAI2 (G protein subunit alpha i2): involved in, IEA
- IGF1 (insulin like growth factor 1): involved in, IEA
- MAPK8IP2 (mitogen-activated protein kinase 8 interacting protein 2): involved in, IDA (happens during response to interleukin-1) PMID:10756100
- MAZ (MYC associated zinc finger protein): involved in, IDA PMID:25487955
- MDM2 (MDM2 proto-oncogene): involved in, IEA
- MIR146A (microRNA 146a): acts upstream of, IDA (part of cellular response to glucose stimulus; occurs in retinal blood vessel endothelial cell) PMID:28433754
- MIR210 (microRNA 210): involved in, IDA (occurs in mesenchymal stem cell; part of regulation of cellular response to hypoxia) PMID:26780211
- NR4A2 (nuclear receptor subfamily 4 group A member 2): involved in, IMP (part of cellular response to stress) PMID:19429166
- PPEF2 (protein phosphatase with EF-hand domain 2): involved in, IDA PMID:20674765
- Q56UQ5: involved in, IBA
- QARS1 (glutaminyl-tRNA synthetase 1): involved in, IDA PMID:11096076
- RB1 (RB transcriptional corepressor 1): involved in, IEA; ISS (occurs in cerebral cortex neuron) PMID:24027266
- TMBIM6 (transmembrane BAX inhibitor motif containing 6): involved in, IDA (part of response to L-glutamate) PMID:21075086; IBA
- TNF (tumor necrosis factor): acts upstream of or within, IGI with RNAcentral:URS0000330617_9606 (occurs in synovial cell) PMID:31124343
- TPT1 (tumor protein, translationally-controlled 1): involved in, IBA
- TPT1P8 (TPT1 pseudogene 8): involved in, IBA
- WNT16 (Wnt family member 16): involved in, IMP PMID:17200136

Further genes annotated to more specific terms (172):
ACAA2, ACKR3, ACVR1, AKT1, AR, ARHGEF2, ARMC10, ATAD5, ATF4, BAG5, BAK1, BCL2L1, BCL2L12, BIRC6, BMP4, BMP5, BOK, BRCA1, CA3, CCAR2, CD44, CD74, CDKN2D, CFLAR, CLU,
CREB3, CREB3L1, CSF2, CTNNB1, CXCL12, DDIAS, DDX3X, DNAJA1, ENO1, EPO, FAIM, FAIM2, FBXO7, FGA, FGB, FGF2, FGG, FXN, FYN, FZD1, FZD9, G2E3, GATA1, GDNF, GHITM,
GPX1, GRINA, GSK3B, GSTP1, HERPUD1, HGF, HIF1A, HMOX1, HSPA1A, HSPA1B, HSPB1, HTRA2, HTT, HYOU1, ICAM1, IFI6, IKBKG, IL10, IL1A, IL1B, ING2, INS, ITGA6, ITGAV, KDM1A,
KLF4, LGALS3, LRRK2, MAGEA3, MAP2K1, MAP2K5, MAPK7, MARCHF7, MCL1, MDM4, MIF, MIR132, MIR133A1, MIR142, MIR17, MIR195, MIR199A1, MIR19A, MIR21, MIR221, MIR222, MIR29B1, MIR92A1, MMP9, MPV17L,
MUC1, NFE2L2, NME5, NOC2L, NOL3, NONO, NOS3, NRG1, NRP1, OPA1, PARK7, PARL, PEA15, PELI3, PF4, PHIP, PIK3CB, PINK1, PLAUR, PPEF1, PPIA, PPIF, PRELID1, PRKN, PSMD10,
PSME3, PTGS2, PTPN1, PTTG1IP, PYCR1, RACK1, RELA, RFFL, RIPK1, RNF34, SCG2, SCRT2, SELENOS, SERPINE1, SFRP2, SH3RF1, SIAH2, SIRT1, SLC25A5, SLC35F6, SNAI1, SNAI2, SOD2, SRC, SYVN1,
TAF9, TAF9B, TCF7L2, TERT, TGFBR1, THBS1, TMBIM1, TMEM14A, TMEM161A, TNFAIP3, TRAP1, TRIAP1, TRIM32, TXNDC12, UNC5B, URI1, WFS1, WNT1, XBP1, YBX3, ZMYND11, ZNF385A

GO term: negative regulation of apoptotic signaling pathway
Any process that stops, prevents or reduces the frequency, rate or extent of apoptotic signaling pathway.
Identifier: GO:2001234
Synonyms: negative regulation of apoptotic signalling pathway
Parent terms: is a negative regulation of signal transduction; is a negative regulation of apoptotic process; is a regulation of apoptotic signaling pathway
Regulates: negatively regulates apoptotic signaling pathway
Child terms with annotated genes: negative regulation of release of cytochrome c from mitochondria (18); negative regulation of mitochondrial outer membrane permeabilization involved in apoptotic signaling pathway (10); negative regulation of apoptosome assembly (1); negative regulation of extrinsic apoptotic signaling pathway (76); negative regulation of intrinsic apoptotic signaling pathway (103)
